Gene set: huwe1
Species: Homo sapiens
Database: Harmonizome dataset GeneRIF Biological Term Annotations
Description: HECT, UBA and WWE domain containing 1, E3 ubiquitin protein ligase. This gene encodes a protein containing a C-terminal HECT (E6AP type E3 ubiquitin protein ligase) domain that functions as an E3 ubiquitin ligase. The encoded protein is required for the ubiquitination and subsequent degradation of the anti-apoptotic protein Mcl1 (myeloid cell leukemia sequence 1 (BCL2-related)). This protein also ubiquitinates the p53 tumor suppressor, core histones, and DNA polymerase beta. Mutations in this gene are associated with Turner type X-linked syndromic mental retardation. [provided by RefSeq, Aug 2013] (NCBI Entrez Gene Database, 10075)
Set type: biological term
Association: gene-biological term associations from literature-supported statements describing functions of genes
Measurement: association by literature curation

Genes (12):
BRCA1, CDC6, DDIT4, HSD17B10, HUWE1, MDM2, MYCN, MYOD1, RAF1, SHOC2, TP53, TRIP12
